Gene-disease associations from all sources, text mining included, DisGeNET
Organism: Homo sapiens

Resorption of mandible: FGFR1OP2
Respiratory Sounds: GSTP1, IL4
Respiratory allergy: NOS2
Respiratory distress syndrome, children: CENPJ
Respiratory infections in children: IL4, IL5, IL10, TSLP
Respiratory papilloma: RRBP1, RHBDL1, FOXP3
Respiratory quotient: DCC, CAMK1D, MIR99AHG
Respiratory tract infection viral: ADRB2, ITGA4, CYSLTR1, RSAD2
Respirovirus Infections: MMP9
Resting Dyspnea: COPD
Restless legs syndrome 2: RLS5
Restless sleep: CECR, GEN1
Restricted neck movement due to contractures: COL6A2, LMNA, MYH3
Restrictive external ophthalmoplegia: PHOX2A, PMPCA, KIF21A
Retching: TRPV1, SYMPK
Rete Testis Adenoma: RBFOX2, MRGPRF
Retention cyst: GATA3
Retention hyperkeratosis: STS
Reticular Dystrophy Of Retinal Pigment Epithelium: RCBTB1
Reticular dysgenesis: AK2, GFI1
Reticular oral lichen planus: TRIM21
Reticular pigmentary degeneration: EFEMP1, POU3F4
Reticular retinal dystrophy: PRPH2
Reticulate acropigmentation of Kitamura: ADAM10, KRT5, POFUT1, POGLUT1, ADAR
Reticulate pigmentation of oral mucosa: KRT14
Reticuloendotheliosis, familial, with eosinophilia: RAG2, RAG1, DCLRE1C
Reticulohistiocytic granuloma: BRAF
Reticulohistiocytosis: BRAF
Retina--Diseases: RHO
Retinal Cone Dystrophy 3A: PDE6H
Retinal Cone Dystrophy 3B: KCNV2, PUM3, PDE6H
Retinal Degeneration, Autosomal Recessive, Clumped Pigment Type: NRL
Retinal Dystrophy, Early-Onset Severe, Lrat-Related: LRAT
Retinal Microaneurysm: PLXNA2
Retinal Necrosis Syndrome, Acute: IL10, ADM, IFNG, LCT
Retinal Neoplasms: KRAS, VDR, NR2E3
Retinal Perforations: CTNNB1, ALOX5AP, GLI1, MYP2, MIR148A
Retinal arterial macroaneurysms: IGFBP7, VEGFA
Retinal arteriolar constriction: TULP1, BEST1, PRPF3
Retinal arteriolar occlusion: BEST1
